# proton-transporting ATPase activity, rotational mechanism

Organism: Pseudomonas aeruginosa PAO1
Source: Gene Ontology annotations
Aspect: molecular function
Evidence codes: IBA biological aspect of ancestor; IEA electronic annotation

Enables the transfer of protons from one side of a membrane to the other by a rotational mechanism according to the reaction: ATP + H2O + 4 H+(in) => ADP + phosphate + 5 H+(out).

Genes annotated directly (2):
- atpF (ATP synthase subunit B): contributes to, IBA
- PA1697 (type III secretion system ATPase): enables, IEA

Identifier: GO:0046961
Synonyms: hydrogen ion transporting ATPase activity, rotational mechanism
Parent terms: is a proton transmembrane transporter activity; is a ATPase-coupled monoatomic cation transmembrane transporter activity; is a ATPase activity, coupled to transmembrane movement of ions, rotational mechanism
